# Inhibition of exosome biogenesis and secretion by Manumycin A in CRPC cells

Organism: Homo sapiens
Source: miEAA, miRPathDB WikiPathways mature

microRNAs (26):
hsa-miR-1268a hsa-miR-1268b hsa-miR-132-3p hsa-miR-134-5p hsa-miR-143-3p hsa-miR-145-5p hsa-miR-181a-5p hsa-miR-19a-3p hsa-miR-206 hsa-miR-214-3p hsa-miR-216b-5p hsa-miR-23b-3p hsa-miR-4275 hsa-miR-433-3p hsa-miR-451a hsa-miR-4689 hsa-miR-4697-3p hsa-miR-543 hsa-miR-550a-3p hsa-miR-585-3p hsa-miR-6085 hsa-miR-6813-5p hsa-miR-7-5p hsa-miR-9-3p hsa-miR-936
hsa-miR-944
